monilethrix-1
Homo sapiens, GenCC gene-disease validity submissions

Identifier: MONDO:0700343

Genes (2):
- KRT81 (keratin 81): strong (autosomal dominant, PanelApp Australia) PMID:9402962 PMID:22628999
- KRT86 (keratin 86): moderate (autosomal dominant, G2P) PMID:9241275 PMID:22670615; strong (autosomal dominant, PanelApp Australia) PMID:9241275
